Organism: Homo sapiens
Source: Harmonizome dataset CCLE Cell Line Gene CNV Profiles (part 2 of 2)
Set type: cell line
Association: gene-cell line associations by copy number variation of gene across cell lines
Measurement: copy number variation by microarray

High copy number, continued:
RND1, DRC2, DPH1, OVCA2, DDX23, ARF3, MIR212, MIR132, ANKRD33, ATP2B1-AS1, HIC1, PCARE, MIR4263, HAL, LTA4H, CCDC102B, CUEDC1, KIAA1328, EIF2B1, LOC100506388, PLEKHM1, BABAM2-AS1, CELF4, ALX1, SP6,
RTN4RL1, SCRN2, LRRC46, MRPL10, OSBPL7, FAM186A, TSNAX-DISC1, MEX3C, MIR1293, LIMA1, SLC39A6, DPY30, ELP2, ARHGAP36, ASIC1, AQP2, AQP6, AQP5, MIR302F, MUCL1, SMARCD1, GARIN6, LOC284009, MIR744, FMNL3,
CERS1, GDF1, SPDYA, NLRC4, YIPF4, SLC30A6, TAMALIN, UPF1, ATG101, ACVR1B, NR4A1, MIR4318, SRD5A2, DIP2B, SPNS2, MIR187, ANKFN1, RASAL1, NOG, MOCOS, DNMT3A, MIR4765, MIR4701, ADCY6, RACGAP1,
ZNF397, ZSCAN30, ZNF271P, ZNF24, ZNF396, DCC, TAS2R46, CDC42EP4, MAP2K4, RNF138, LOC100271832, CPSF4L, MTNAP1, CLIP4, RLIG1, VEZF1, SRSF1, APAF1, IKBIP, NT5C1B, RDH14, NT5C1B-RDH14, GALNT1, RPL31P11, ZC3H11D,
PXN-AS1, PXN, MIR4743, GYPA, SCARB1, METTL25, RNF10, RASSF9, SPMIP11, DTNA, BBS10, MSGN1, TMPRSS12, MAP2K6, OSBPL8, PLB1, CEP290, TMTC3, LETMD1, HIGD1C, SLC11A2, ATF1, TAOK3, ZNF750, HDHD2,
ATP5F1A, KITLG, CCDC121, IER3IP1, POC1B-GALNT4, GALNT4, ATP2B1, DAZAP2, CELA1, GALNT6, LINC00910, OR6C3, POU6F1, BIN2, SMAGP, MIR617, COX6A1, TRIAP1, SMAD2, OR6C75, EFNA4, AKAP1, KCNS3, RAP2C, STK26,
RPH3AL, TSPAN19, SPAST, LRRIQ1, ADAM15, DCST1, LOC100505666, SPNS3, MIR92B, MUC1, THBS3, MTX1, LOC645949, EFNA3, GRIA3, RBKS, MRPL33, HOMER3, DDX49, PTPN11, HSPA6, SUPT7L, ARK2N, RNF125, ALOX15,
HAUS1, GLYCAM1, SNORA37, COPE, TXNL1, RNF126P1, DCD, LACRT, SCPEP1, ZNF84, MBD2, C18orf54, POLI, STARD6, OR4D1, OR4D2, EPX, MSX2P1, MKS1, DYNLL2, LPO, MPO, TOGARAM2, MIR1301, TSPOAP1,
MIR142, MIR4736, SUPT4H1, KRT80, OSR1, MIR4757, RASGRP3, COG1, TMEM132C, SSTR2, FGF7P3, GTF3C2-AS1, GAB1, EIF2B4, SLC35F6, CENPA, VCF1, NARF, PIAS2, CYBC1, MIR4529, FN3K, TTC27, PLA2G1B, SIRT4,
LBH, MAPRE2, TFCP2, WDR45B, NRAV, COQ5, RAD51AP2, GEN1, SMC6, CCDC60, VSNL1, CSRNP2, APOH, MIR1203, SNX11, SUGP2, MSI1, UTP18, LPAR2, GMIP, ATP13A1, SLC4A8, GPN1, KLHL14, ZNF664-RFLNA,
LIN7A, MIR618, OR6C65, YPEL5, OR6C1, MYF5, MYF6, PMVK, ELOA3BP, ELOA2, ELOA3DP, ELOA3P, GATC, SRSF9, ASH1L, KATNAL2, CKS1B, PYGO2, LENEP, PBXIP1, SHC1, MIR4258, DYM, DYNLL1, FLAD1,
LOC100505474, KRT73, FRMD7, APLN, MIR4524B, MIR4524A, ABCA6, OCRL, LALBA, OR8S1, ANP32D, LYLDT1, SLC6A15, FN3KRP, OR6C76, OR6C2, ZBTB7B, DCST2, KRTCAP2, TRIM46, ENOX2, SLC4A1AP, DSC1, CCDC68, TRAPPC8,
SLC25A52, TTR, DSG2, LOC100652770, TCF4, LINC00305, LOC643339, B4GALT6, MBTD1, RAB27B, ARK2C, TESPA1, NEUROD4, SERPINB8, FCGR2A, MGC16275, HMSD, RPL38, SERPINB10, LOC728084, PPP1R1A, PDE1B, PNPO, PRR15L, EFNA1,
CDK5RAP3, SP2, OR2AP1, POMC, DPM3, SLC50A1, TMT1B, MIR4744, MIR3183, OR10P1, DYNAP, LINC02874, TSPOAP1-AS1, SLC25A42, RYR2, ATP1A4, LOC388692, SMARCA1, NAV3, MIR22HG, TLCD2, MIR22, PRR30, PREB, ABHD1,
CGREF1, TCF23, TRIM54, MPV17, SLC30A3, UCN, DNAJC5G, GTF3C2, DTNB, TIMM22, OST4, CIB4, CIMIP2C, KCNK3, SLC5A6, MIR152, COPZ2, LINC00486, SCARF1, PRPF8, RILP, AGBL5, TMEM214, MAPRE3, MYO1C,
NUDT4, LOXHD1, LRRC37A3, GLIPR1L1, GLIPR1L2, KPLCE, LCE4A, ARMC6, LCE2A, LCE2D, LCE3A, LCE2B, TBCD, MKRN9P, BHLHA9, LCE2C, SPATA31H1, ZNF512, FOXK2, FAM20A, SERPINB2, CCNT1, TMT1A, SNORA2B, SNORA2C,
KANSL2, SNORA2A, MIR1291, CD300C, RFNG, NCOR2, SMG6, ABCA9, NDUFA13, YJEFN3, CILP2, TSSK6, ABCA10, PRKAR1A, SH2D1A, PBX4, MIR635, WIPI1, ZNF101, SLC16A6, ARSG, ZNF737, PHLDA1, PSMD12, OR9K2,
STAG2, OR6C74, OR6C6, RAB40B, ABCA8, LOC400620, DCAF12L1, PTPRQ, CD300E, ATRAID, GTSF1, OR6C70, OR6C68, KRT2, KRT72, DSC2, HS6ST2-AS1, MBNL3, SASH3, OR13H1, BABAM2, DSG1, LOC643542, SNX17, SLC25A14,
RAB33A, ZNF280C, ZNF682, GPRC5C, CD300A, SMAD7, KIF19, GPR142, BTBD17, CD300LB, MIR1252, DNAI2, DNAJC14, TMEM198B, ZNF641, ORMDL2, SARNP, GDF11, ZNF90, NCKAP1L, CD63, RDH5, LOC400654, PAWR, TTYH2,
MMP19, SOX9, LOC440461, LINC00954, TTC32, WDR7, HSF5, FDXR, RNF43, MIR634, HID1, PPFIA2, OTOP3, OTOP2, AXIN2, SEPTIN4, MTMR4, SERPINF1, DCXR, RAC3, HEXD, LRRC45, EMILIN1, KHK, ABCA5,
SERPINF2, WDR81, OTOF, KIF3C, CBX1, NFE2L1, FECH, ONECUT2, NARS1, ST8SIA3, ASXL2, SLC43A2, ACTRT1, CTIF, BOD1L2, CRK, LINC-ROR, ELAC2, LCE1F, ZNF728, H1-7, CAPS2, KPRP, PLCD3, KCNF1,
LHCGR, TRARG1, ATP5MC2, FASN, CHRNB2, KCNN3, ADAR, CDR2L, SPRR4, SPRR1A, ATP5PD, MRPL58, LINC00670, MYOCD, PA2G4, ZC3H10, RPL41, SCARNA16, SNHG20, GPS1, DUS1L, UTS2R, MYADML2, CIMIP5, SLC66A3,
FLJ33534, KRTCAP3, FNDC4, NRBP1, GCKR, IFT172, LOC284294, MIR4429, LINC00663, OR10A7, PABIR2, HELZ, GTF2A1L, MIR4316, PRR32, MIR4699, ASPSCR1, NOTUM, STRA13, NAP1L1, LOC100507351, MIR4319, CALCOCO1, DCAF12L2, APOB,
CD300LD-AS1, CD300LD, DPYSL5, MIR3591, MIR122, PMAIP1, TRIM47, LINC00592, KRT74, TRIM65, MRPL38, KRT71, DSC3, UNC13D, OR6C4, WBP2, KRT3, KRT1, LCE6A, SMCP, KRT4, KRT77, DSG3, IGSF1, TFDP3,
USP26, GPC4, MIR18B, MIR92A2, MIR106A, MIR363, MIR20B, MIR19B2, BCORL1, ZDHHC9, ELF4, XPNPEP2, AIFM1, CCDC160, MIR450A1, MIR450A2, MIR424, MIR503, MIR450B, MIR542, MIR503HG, JPT1, CAD, KRT82, SNORD92,
TXNRD1, SPRR2G, SPRR2C, SPRR2F, XIAP, LORICRIN, LELP1, SPRR3, PRR9, SETBP1, SPRR1B, SPRR2D, SPRR2A, SPRR2B, ZNF513, FTH1P3, PPM1G, KRT75, DSG4, GPR119, RBMX2, PSTPIP2, MC4R, LOC100505549, LCE5A,
CRCT1, LCE3E, CDH20, KRT79, KRT78, ACSS3, AMZ2, MAFG, SIRT7, PYCR1, MAFG-AS1, LCE3D, TMEM161A, FBXO11, PMEL, CDK2, DGKA, CENPO, PTRHD1, PYM1, RPS26, RAB5B, IKZF4, SUOX, GRIN2C,
USH1G, ZNF740, HS3ST3A1, P4HB, ALYREF, ARHGDIA, NAT9, SLC38A12, KRT7, PCYT2, NPB, OTOGL, ARHGAP44, RAB10, HADHA, ZNF486, MIR4261, ESPL1, NPTX1, FOXN2, PPP1R21, ST8SIA5, LINC01121, KCTD2, GDF7,
YWHAE, CCDC184, OR10AD1, LDAH, BORCS8, PDIA6, MAPT, MAU2, SUGP1, TM6SF2, ATP6V1C2, HAPLN4, NOL10, ATF7, LOC100652999, LCE1C, NPFF, ODC1, SNORA80B, SLC14A1, LINC00511, CHST11, IVL, TEX19, CD7,
SECTM1, TAF1B, KCNC2, SERPINB7, NT5C, ARMC7, ACSF2, RSAD1, CHAD, CACNA1G-AS1, EPN3, MYCBPAP, SPATA20, FIRRE, FLJ45079, KCNJ2-AS1, KCNJ2, MEF2B, BORCS8-MEF2B, ABR, FBF1, RTL8B, RTL8C, ZNF98, SLC16A5,
KPNA2, KRT76, CALM2, CRNN, LAPTM4A, STON1, HOXC9, HOXC8, HOXC6, MIR196A2, HNRNPA1, NFE2, LINC02381, LOC100240735, HOXC13-AS, HOTAIR, LOC100240734, HOXC11, HOXC10, HOXC13, HOXC12, KRT86, MIR504, FGF13-AS1, FGF13,
MIR148B, SNORD53, GPR84, KRT6B, KRT6A, KRT5, LCE1B, LCE1A, LINC00469, UTP14A, HPRT1, PHF6, PLAC1, LINC00629, SUMO2, ALPK2, ZNF714, LRPPRC, PPP1R27, GCGR, MCRIP1, PHLPP1, MGAT5B, CBX5, MIR3198-2,
SMUG1, THOC2, PRR29, PGLYRP3, S100A7P3, SPRR2E, PGLYRP4, CDRT15P1, COX10-DT, SERPINB5, SERPINB13, SERPINB12, S100A7A, SERPINB4, ZCCHC2, KRT81, VPS4B, KDSR, SLC61A1, ZNF729, CA10, MSH6, ITGA7, BLOC1S1, BLOC1S1-RDH5,
MIR548AD, CCDC38, LINC00674, ZNF626, ADCY3, LINC01118, SMYD4, TTC7A, DNAJC27, SPHK1, METRNL, POC1B, SIGLEC15, EFR3B, UBALD2, CACNG5, MYG1, PFDN5, LRRC59, MCFD2, CSAD, FADS6, ITGB7, MIR5087, MIR3615,
NHERF1, CD300LF, STON1-GTF2A1L, LINC00673, ANAPC11, RAB37, SELENOI, DRC1, TEX14, RAD51C, NBPF10, CCBE1, CCDC178, LINC01465, MIRLET7I, GAREM2, NOL11, SNORA38B, KLHL29, MON2, NUP85, ENDOV, MIR4730, ZNF532, RHOB,
PITPNA-AS1, DUSP6, ASB8, S100A7, GEMIN6, FCGR3A, LOC100506274, LOC375196, MORN2, DHX57, ARHGEF33, PITPNA

Low copy number (1018):
OLR1 ACKR2 KAZN AMN1 HAND2 HAND2-AS1 SAFB ATRNL1 CTNNA3 PTPN9 TCP10L3 TTLL2 NCAM2 MIR4695 ALDH4A1 TAS1R2 KLHDC7A EMC1 MRTO4 LOC100506730 NBL1 FAM43B PLA2G2D NIPAL3 CAMK2N1
MUL1 RNF186 LINC01141 IFNLR1 MIR378F PLA2G2E OTUD3 GRHL3 MYOM3 PNRC2 SRRM1 PLA2G2C PLA2G2F UBXN10 VWA5B1 GALE LYPLA2 HMGCL CNR2 FUCA1 PLA2G2A DNAAF10 EGOT PADI6 PADI4
SIN3A RPL11 ELOA ELOA-AS1 ID3 PITHD1 ADAMTS12 RERE SYTL1 CD164L2 LOC644961 TMEM222 RPL21P28 GPR3 AHDC1 NECAP2 CPLANE2 ARHGEF19 CROCCP3 SDHB SZRD1 ATP13A2 FBXO42 IFFO2 MICOS10
MICOS10-NBL1 AKR7A2 SLC66A1 PRAMEF17 PRAMEF16 AKR7A3 PRAMEF20 PRAMEF19 LOC391003 LDLRAD2 HP1BP3 SH2D5 CDA KIF17 PINK1 HNRNPR SRSF10 ZNF436-AS1 ZNF436 MIR4684 C1QA EPHA8 TEX46 ASAP3 ZBTB40
RCAN3AS RCAN3 IL22RA1 STPG1 LNX1-AS2 LOC284632 RUNX3 WNT4 LINC00339 CDC42 MIR4465 SLC9A1 WDTC1 ACTL8 E2F2 NMBR UQCRHL STX7 TAAR5 TAAR3P SNORA33 SNORD101 SNORD100 RPS12 SLC18B1
LINC00326 VNN2 VNN3P TAAR6 TAAR8 MIR3662 TCF21 LINC01312 BCLAF1 MTFR2 MIR4253 NHSL1-AS1 CCDC28A MIR3668 CITED2 CLIC4 LOC100132735 ZCCHC24 ADAT2 PEX3 LOC645434 FUCA2 FCN3 MAP3K6 WASF2
HYMAI SF3B5 SRARP EPHA2 DDI2 SLC25A34 AGMAT FBLIM1 DNAJC16 CASP9 CELA2B PLEKHM2 LOC285740 CTRC LTV1 EFHD2 ANGPTL7 MTOR-AS1 MTOR SRM EXOSC10 VTA1 UBR4 AKR7L FHAD1
DDOST HTR1D C1QC EIF4G3 CELA3B ALPL ARHGEF10L MIR3115 KDM1A TRNP1 TENT5B TMEM82 RCC2 PADI3 LINC01010 SPEN-AS1 TAAR9 TAAR1 TAAR2 ALDH8A1 VNN1 SLC35D3 IL22RA2 OLIG3 SLC2A12
HMGA1P7 LOC100130476 PBOV1 ABRACL REPS1 LOC100507462 ZBTB17 ZC2HC1B LINC01277 PADI2 TMEM51 TMEM51-AS1 TARDBP MASP2 MAD2L2 FBXO2 FBXO6 FBXO44 UBIAD1 CIROZ DISP3 MFAP2 ADGRG6 MIR4632 RNU6-48P
CFAP107 DHRS3 AADACL4 RAP1GAP HTR6 PRAMEF12 LOC100506801 TCEA3 PLA2G5 MIR3692 CARD19 KDF1 NHEG1 USP48 MYB TNFAIP3 PERP AHI1-DT ECT2L MIR3145 HEBP2 HECA SPEN SLC22A14 IL1RAPL2
HSD3BP4 LOC646471 MTFR1L SELENON PAQR7 AUNIP MIR3917 LDLRAP1 STMN1 PDIK1L FAM110D ZNF593 SLC30A2 TRIM63 CNKSR1 CATSPER4 SH3BGRL3 EXTL1 CEP85 PAFAH2 LINC01013 STX11 PLAGL1 MDS2 MYCT1
RAB32 FBXO5 MTRF1L VIP KATNBL1P6 DRAXIN KIAA2013 NPPA NPPA-AS1 NPPB DCPH1 RMND1 ZBTB2 SYF2 AKAP12 RSRP1 LNX1 CELA2A ULBP3 RAET1K RAET1E RAET1G ULBP2 ULBP1 LRP11
SERAC1 GTF2H5 PDPN TNFRSF1B AADACL3 NCMAP NBPF3 TMCO4 PHACTR2 MIR4466 TFB1M CLDN20 MAS1 NOX3 MIIP NUDC SFN LOC100288069 PIK3CD-AS1 PIK3CD MIR3939 CCN2 ARG1 CTAGE9 OR2A4
ENPP1 GPR31 IL20RA PDE7B HBS1L TBPL1 AHI1 ARFGEF3 IYD CD52 UBXN11 HMGN2 MIR1976 RPS6KA1 MACO1 MAN1C1 EPM2A CRYBG2 LOC153910 AGTRAP CLCN6 MTHFR PAX7 LOC100128176 SNX9
NUP43 PPIL4 RAET1L DFFA RAET1E-AS1 CORT CENPS-CORT CENPS PGD SLC2A7 SYNJ2-IT1 LRRC38 ENO1-AS1 ENO1 CA6 AIRN LOC729603 PADI1 TMEM242 MRPL18 PNLDC1 TCP1 SNORA29 SNORA20 ACAT2
LOC100129518 TYW3 TNFRSF8 PIGV ZDHHC18 GPATCH3 GPN2 NR0B2 FNDC10 MIB2 GPR157 PEX7 MIR34A SLC2A5 MIR429 MIR200A MIR200B C1QTNF12 B3GALT6 MED23 ENPP3 EPHB2 FBXO30 PLOD1 DHDDS
CNKSR3 ZNF683 LIN28A RGS17 SPMIP2 ADGB KATNA1 ZC3H12D SUMO4 GINM1 PCMT1 RBP7 LZIC NMNAT1 CTNNBIP1 CAPZB CUX1 CPTP TAS1R3 DVL1 INTS11 MXRA8 PUSL1 SCNN1D MIR3918
DYNLT1 ACAP3 SYTL3 MFN2 OSTCP1 C1QB SSU72 ATAD3A TMEM240 WTAP STXBP5 LPAL2 TIAM2 ITPR1 SLC22A3 LUZP1 MIR548AC KLHL17 HES4 PLEKHN1 PERM1 ISG15 LINC01342 TNFRSF18 NOC2L
SAMD11 TTLL10 UBE2J2 CEP43 NHSL1 LOC100507557 HIVEP2 SLC22A1 TMEM50A TAB2 CCDC170 UBE4B TMEM181 CASZ1 SYNJ2 LOC148413 MRPL20 CCNL2 AURKAIP1 VWA1 ANKRD65 TMEM278 EZR TAGAP IGF2R
IGSF21 TKTL2 TMA16 ARID1A LOC100130417 SDF4 TNFRSF4 TCP10L2 SOD2 IFNGR1 AGPAT4-IT1 PLG THAP3 PHF13 GRM1 DNAJC11 TMEM52 CALML6 PRAMEF10 PRAMEF4 USP14 THOC1 AGPAT4 KIF1B ANP32CP
ATAD3C ATAD3B RSPH3 UST GNB1 SLC22A2 LINC00470 ADCYAP1 TYMS CLUL1 TYMSOS PTPRM CETN1 MAP3K5 SCAF8 SAMD5 HES5 PLCH2 FAM41C MAP3K4 CCR6 SKI FAAP20 TAS1R1 GABRD
MST1L NADK PLEKHG1 HSPG2 ESR1 FNDC1 OPRM1 VAMP3 SLC45A1 NPY5R NPY1R YES1 CRYZ TTC34 MMEL1 LINC02901 DAZL DPH3 OXNAD1 AIG1 PRSS45P TMEM201 GK3 MSMO1 MIR578
FAM218A TRIM61 MIR4689 MST1P2 SPSB1 UTS2 PRXL2B MIR4251 PRDM16-DT ACTRT2 H6PD RER1 PEX10 MIR3714 PLCL2 KLHL2 ROCK1P1 EYA4 PANK4 MIR551A LOC100129534 NOL9 PLEKHG5 TNFRSF25 HES2
ESPN MIR4252 SHPRH LINC00602 TBP PDCD2 PSMB1 OXSM LINC00692 PRDM2 NGLY1 MIR563 RPL22 RNF207 GPR153 HES3 CAHM TRIM60 UNC93A APELA TULP4 IPCEF1 LOC115110 TNFRSF9 FRG2
PARK7 SPATA21 MIR4417 DAP3 MSTO2P LATS1 FGD5-AS1 MRPS25 HNRNPCL2 LOC154449 MIR4644 DLL1 MAP7 FAM120B WRAP73 TPRG1L TBXT TMEM192 ZBTB48 PPP1R14C PER3 TIMP4 ICMT PRR18 SFT2D1
MPC1 LOC100289495 SUSD5 LOC284661 MIR1913 TOP2B MIR4442 EOMES UTRN NR1D2 MIR4270 LINC00691 SMIM1 GFOD3P LINC01134 LINC01346 LRRC47 C1orf174 DKFZp451B082 METTL6 SH3BP5-AS1 COL6A4P1 CAPN7 MIR128-2 DFFB
LRRC3B ANKRD28 EPM2AIP1 RNF223 KCNAB2 AGRN PDCD6IP TNFRSF14 VENTXP7 ERRFI1 DCLK3 HPF1 SHLD2P1 CROCCP2 UBP1 LINC00115 C6orf120 DYNLT2 PHF10 ERMARD NR2C2 SGO1-AS1 SGO1 CBR4 PP2D1
CHD5 SATB1 CYP8B1 KRABD1 GPD1L KLHL21 PCYT1B SESTD1 PACRG-AS1 TMPPE CDK14 RPS6KA2-IT1 CMC1 FBXL2 AZI2 COLQ HACL1 THRB-AS1 MIR4792 CCDC27 RHCE EAF1 THBS2 LPA MKRN2OS
RNASET2 TSEN2 TAMM41 SH3RF1 ARHGEF16 ANXA10 LINC00242 RBSN DDX60 VPS13D FGD5 TLL1 RAB5A TRANK1 DACT2 MIR4791 AADAT POMGNT2 MEGF6 ZNF662 ZNF860 DYNC1LI1 CMTM6 ACOT7 MIR885
RPL32 SNORA7A TMEM40 CRTAP C6orf118 LINC00473 MKRN2 CPE NBPF1 BTD SLC35E2B MMP23B CCDC174 XCR1 SH3BP5 CCR4 GRIP2 NKIRAS1 APRG1 RPL15 C1orf159 SNRK-AS1 SNRK NEK10 RFTN1
HDAC11 LSM3 XPC DDX60L MORN1 ARID1B HSP90AA6P BRK1 FANCD2OS LOC401052 CIDECP1 EMC3 CXCR6 FANCD2 BRPF1 OGG1 CAMK1 TADA3 ARPC4 CPNE9 CIDEC PRRT3-AS1 CRELD1 JAGN1 PRRT3
IL17RE VHL DDX3Y LINC01128 EFHB SLC22A13 OXSR1 LOC339862 CNOT10 STT3B CMTM8 ABHD5 CLSTN1 CFAP74 GHRLOS GHRL LINC00852 FAM131C ENOSF1 TCAIM ZNF445 ZNF35 ZNF660 ZNF197 KIAA1143
ZNF501 ZNF502 ZKSCAN7 FAM194C CEP104 EXOSC7 CDCP1 CLEC3B CCR1 KAT2B CCR9 CAV3 UBE2E1 GOLGA4 TMEM158 CHCHD4 STAC NUP210 LZTFL1 MYD88 LINC00574 MIR26A1 ZDHHC14 AFDN-DT SLC4A7
PLCD1 VILL LOC100506122 LHFPL4 RPUSD3 KCNH8 IL17RC MTMR14 AFDN GASK1A MFAP3L NEK1 OSBPL10-AS1 SEC13 CAND2 HGC6.3 LINC00606 TRIM71 MIR138-1 MIR564 TMEM42 TGM4 CCR3 KIF15 CCR2
CCR5 MMP23A CCRL2 HRH1 SLC6A1-AS1 MLH1 LIMD1 LIMD1-AS1 ADAM29 LRRFIP2 LARS2-AS1 NPHP4 FGD5P1 SLC6A20 ACAA1 DLEC1 CRIPTO ALS2CL PRSS50 LOC100132146 ARPC4-TTLL3 TTLL3 LRRC2 PRSS46P SACM1L
TXLNB CLCN3 TMEM43 RAD18 TATDN2 LINC00693 WNT7A TOPAZ1 SSUH2 ZCWPW2 TP73 ZDHHC3 ECE1 RTP3 CCK EIF1B TPRXL LINC00312 LINC00620 TMIE MIR4276 KIF25 CEP44 THUMPD3-AS1 SETD5
GLRA3 SNORA6 SNORA62 RPSA CSRNP1 MOBP XIRP1 CCR8 WDR48 GORASP1 ACVR2B-AS1 FBXO8 PDE10A ARPP21 SLC6A1 OXTR HIGD1A WDR27 RPL14 ZNF620 ZNF621 ZNF619 ACVR2B HPGD FRG1
THUMPD3 SLC25A38 TTC21A CLCNKB STXBP5-AS1 SS18L2 ZBTB47 NKTR FRMD1 SGK1 THRB LTF SLC6A6 LOC400736 ENTPD3 SPATA4 ASB5 LARS2 KLHL40 CCDC13-AS1 CCDC13 LOC257396 MOCS2 LYZL4 CX3CR1
CMTM7 SEC22C CLASP2 PTH1R PRSS42P SPCS3 ANO10 SCN10A SCN11A SASH1 PPARG EXOG EIF1B-AS1 ATP2B2 SYN2 NRADDP CCDC12 MYL3 SLC6A11 QKI PRAMEF14 PRAMEF15 PRAMEF9 UBE2E2 ENTPD3-AS1
LMCD1 HHATL VGLL4 GALNTL6 GADL1 FYCO1 OR2T11 OR2T10 NBEAL2 WDR17 HMGB2 SMIM31 SAP30 SCRG1 KIF9 VEGFC RAF1 SPOCK3 PRKCZ LINC01558 MIR4443 CAMP CDC25A SPINK8 NME6
TREX1 ZNF589 CCDC51 PLXNB1 TMA7 ATRIP LRRN1 CSPG5 PRAMEF11 PTPN23 XYLB MTHFD1L MIR4272 FRMPD4 KLHL18 SETD2 AGA KIF9-AS1

Set: NCIH1385
disease: squamous cell neuro- endocrine carcinoma (lung primary) (Cell Line Ontology, CLO_0007991)
